PMC5093089-NIHMS753191-supplement-Supplemental Table 5.xlsx-NT UP OR Down-NT Up OR Down Mapped
Homo sapiens, Enrichr library Rummagene signatures

Study: PMC5093089
Set type: gene sets mined from supplementary tables of open-access papers
Resource: https://rummagene.com/

Labelled up (103):
PAPPA IKBKE DST IL6 FGD3 ATP2B4 SDC4 COL5A2 LAMC2 RGS20 LAMC1 CDK6 PTGER4 NCS1 GNG4 F3 SMAD3 TPD52L1 RFX2 GNA15 NOTCH3 LAMB3 EHD1 UNC5A HMOX1
IFNGR2 KRT1 KRT5 PPP1R14C SLCO3A1 SLC2A1 TNC SDC1 ERO1A IL1R2 BCL3 CCN1 CEBPA COL17A1 MTSS1 COL5A1 VIPR1 SVIL JAG2 WNT3A APP ASAP2 EEF2K BMAL1 CYTH1
PSMB10 LAMB1 MYB LAMA3 RAP1GAP LYN TRIM25 TPM1 NT5E ATP1B1 SERPINE1 IL4R BDKRB1 BCAR3 SLC7A8 COL6A1 TNFSF10 HBEGF PELI1 MXD1 MAP4K4 GBP5 PLAT BTG2 SERPINB2
EHD4 PLCD3 TRAF1 ADORA2B B4GALT1 ITGB6 EFNB2 OASL FLNB ANK3 TRIO CDKN1A CDH3 ITGB8 LIMA1 DUSP6 ATF3 VAV3 CTDSPL JUNB AXL PTGS1 SNAI2 CFLAR STAT1
GADD45A LFNG IL1RN
